Organism: Xenopus tropicalis
Source: Gene Ontology annotations
Aspect: molecular function
Evidence codes: IEA electronic annotation

Genes annotated directly (1):
- tdg (thymine DNA glycosylase): enables, IEA

Further genes annotated to more specific terms (2):
mbd4, mutyh

GO term: mismatch base pair DNA N-glycosylase activity
Catalysis of the removal of single bases present in mismatches by the cleavage the N-C1' glycosidic bond between the target damaged DNA base and the deoxyribose sugar. The reaction releases a free base and leaves an apurinic/apyrimidinic (AP) site.
Identifier: GO:0000700
Parent terms: is a DNA N-glycosylase activity
Child terms with annotated genes: purine-specific mismatch base pair DNA N-glycosylase activity (1); pyrimidine-specific mismatch base pair DNA N-glycosylase activity (2)
